Organism: Gallus gallus
Source: Gene Ontology annotations
Aspect: biological process
Evidence codes: IEA electronic annotation

Genes annotated directly (3):
- AQP1 (aquaporin 1): involved in, IEA
- AQP11 (aquaporin 11): involved in, IEA
- AQP8 (aquaporin 8): involved in, IEA

GO term: hydrogen peroxide transmembrane transport
The process in which H2O2 is transported across a membrane.
Identifier: GO:0080170
Synonyms: hydrogen peroxide membrane transport
Parent terms: is a transmembrane transport
